# INCENP

Organism: Homo sapiens
Source: Harmonizome dataset Pathway Commons Protein-Protein Interactions
Set type: interacting protein
Association: protein-protein associations from low-throughput or high-throughput protein-protein interaction data
Measurement: association by data aggregation

inner centromere protein antigens 135/155kDa. In mammalian cells, 2 broad groups of centromere-interacting proteins have been described: constitutively binding centromere proteins and 'passenger,' or transiently interacting, proteins (reviewed by Choo, 1997). The constitutive proteins include CENPA (centromere protein A; MIM 117139), CENPB (MIM 117140), CENPC1 (MIM 117141), and CENPD (MIM 117142). The term 'passenger proteins' encompasses a broad collection of proteins that localize to the centromere during specific stages of the cell cycle (Earnshaw and Mackay, 1994 [PubMed 8088460]). These include CENPE (MIM 117143); MCAK (MIM 604538); KID (MIM 603213); cytoplasmic dynein (e.g., MIM 600112); CliPs (e.g., MIM 179838); and CENPF/mitosin (MIM 600236). The inner centromere proteins (INCENPs) (Earnshaw and Cooke, 1991 [PubMed 1860899]), the initial members of the passenger protein group, display a broad localization along chromosomes in the early stages of mitosis but gradually become concentrated at centromeres as the cell cycle progresses into mid-metaphase. During telophase, the proteins are located within the midbody in the intercellular bridge, where they are discarded after cytokinesis (Cutts et al., 1999 [PubMed 10369859]).[supplied by OMIM, Mar 2008] (NCBI Entrez Gene Database, 3619)

Genes (114):
ACTL6A ADNP AHDC1 AKAP8 AURKA AURKB AURKC BCL7A BIRC5 BUB1 CAVIN1 CBX1 CBX3 CBX5 CCNB1 CCNB2 CDCA8 CDK1 CENPA CHAF1A CHAF1B CHAMP1 DSN1 EHMT1 EHMT2
EMD ESPL1 EVI5 FLOT1 H2AZ1 H3-3A H3C15 HECW2 HNF4A IPO8 JTB KIF20A KIF23 KIF2C KPNA2 KPNA3 KPNA4 LRIF1 MAP7D3 MAU2 MIS12 NARF NIPBL NSL1 PEBP1
PLK1 PMF1 POGZ PPP2CA PPP2CB PPP2R5A PPP2R5E PRR14 RACGAP1 RBBP4 RBBP7 RCN1 RLF RPL17 RPL26 RPL26L1 RPL5 SCAI SENP7 SGO1 SIRT7 SMARCA2 SMARCA4 STAG2 SUV39H1
SUV39H2 SUZ12 TIMM50 TRIM28 UBC WIZ ZFP1 ZFP82 ZMYM3 ZNF195 ZNF227 ZNF264 ZNF274 ZNF280D ZNF302 ZNF324 ZNF324B ZNF45 ZNF460 ZNF462 ZNF483 ZNF518A ZNF552 ZNF566 ZNF568
ZNF569 ZNF585A ZNF585B ZNF620 ZNF625 ZNF649 ZNF688 ZNF689 ZNF724 ZNF747 ZNF764 ZNF773 ZNF8 ZNF829

Link: http://www.ncbi.nlm.nih.gov/gene/3619
